Organism: Rattus norvegicus
Source: Gene Ontology annotations
Aspect: biological process
Evidence codes: ISO sequence orthology

Genes annotated directly (1):
- Fto (FTO, alpha-ketoglutarate dependent dioxygenase): involved in, ISO

Further genes annotated to more specific terms (3):
Fgf10 Il4 Vstm2a

GO term: regulation of white fat cell proliferation
Any process that modulates the frequency, rate or extent of white fat cell proliferation.
Identifier: GO:0070350
Synonyms: regulation of white adipocyte proliferation; regulation of white adipose cell proliferation
Parent terms: is a regulation of fat cell proliferation
Regulates: regulates white fat cell proliferation
Child terms with annotated genes: negative regulation of white fat cell proliferation (1); positive regulation of white fat cell proliferation (2)
